Organism: Schizosaccharomyces pombe
Source: PomBase single-locus phenotype annotations

Genes whose perturbation gives this phenotype (1):
- cds1 (replication checkpoint kinase cds1): cds1delta (deletion, Chromatin immunoprecipitation experiment) PMID:19158664

Further genes annotated to more specific terms (1):
rad3

Phenotype: increased protein localization to chromatin during cellular response to hydroxyurea
A cell phenotype observed in the vegetative growth phase of the life cycle in which the localization of a protein to chromatin is increased during a cellular response to hydroxyurea.
Identifier: FYPO:0007551
Synonyms: increased protein localisation to chromatin during cellular response to hydroxyurea; increased protein localization to chromatin during cellular response to HU; increased protein localization to chromatin during cellular response to hydroxyurea during vegetative growth
Parent terms: is a increased protein localization to chromatin during vegetative growth
Child terms with annotated genes: increased protein localization to chromatin at MCB promoters during cellular response to hydroxyurea (1)
